Organism: Mus musculus
Source: miEAA, miRBase Seed family mature

microRNAs (2):
- mmu-miR-1271-5p
- mmu-miR-96-5p

microRNA set: UUGGCAC
